Disease: polycystic kidney disease 4
Species: Mus musculus
Database: Rat Genome Database disease ontology annotations
Description: A autosomal recessive polycystic kidney disease that has material basis in mutation in the PKD4 gene.
Identifier: DOID:0080212
Synonyms: infantile polycystic kidney disease, type 1; infantile polycystic kidney disease, type I; PKD4; PKHD1; polycystic kidney and hepatic disease 1; polycystic kidney and hepatic disease 1 (autosomal recessive)
Parent terms: is a autosomal recessive polycystic kidney disease
Evidence codes: IAGP association of genotype and phenotype; ISO sequence orthology

Genes annotated directly (5):
- Pkd1 (polycystin 1, transient receptor potential channel interacting): ISO from ClinVar PMID:25741868
- Pot1a (protection of telomeres 1A): ISO from ClinVar PMID:25741868
- Dync2h1 (dynein cytoplasmic 2 heavy chain 1): ISO from ClinVar PMID:16199547
- Shoc2 (Shoc2, leucine rich repeat scaffold protein): ISO from ClinVar PMID:12110947
- Pkhd1 (polycystic kidney and hepatic disease 1): IAGP from MouseDO; ISO from OMIM; ISO from ClinVar PMID:11898128
